# Glomerular Epithelial cell:Renal Glomerulus

Organism: Homo sapiens
Source: Enrichr library CellMarker Augmented 2021
Set type: marker genes of a cell type
Resource: http://biocc.hrbmu.edu.cn/CellMarker/

Genes (98):
- LAMC2 (laminin subunit gamma 2)
- KRT19 (keratin 19)
- BIK (BCL2 interacting killer)
- CLIC1 (CLIC family member 1)
- CDC42BPG (CDC42 binding protein kinase gamma)
- TNK1 (tyrosine kinase non receptor 1)
- XKRX (XK related X-linked)
- MST1R (macrophage stimulating 1 receptor)
- RIPK4 (receptor interacting serine/threonine kinase 4)
- GCSAM (germinal center associated signaling and motility)
- IFNLR1 (interferon lambda receptor 1)
- SYNGR2 (synaptogyrin 2)
- KRT18 (keratin 18)
- KRT7 (keratin 7)
- BAIAP2L1 (BAR/IMD domain containing adaptor protein 2 like 1)
- ANO9 (anoctamin 9)
- MISP (mitotic spindle positioning)
- SMPD2 (sphingomyelin phosphodiesterase 2)
- PTBP1 (polypyrimidine tract binding protein 1)
- MSLN (mesothelin)
- OVOL2 (ovo like zinc finger 2)
- PLS1 (plastin 1)
- CLDN7 (claudin 7)
- CNKSR1 (connector enhancer of kinase suppressor of Ras 1)
- TRAF4 (TNF receptor associated factor 4)
- S100A14 (S100 calcium binding protein A14)
- SH2D3A (SH2 domain containing 3A)
- PKP3 (plakophilin 3)
- TSPAN1 (tetraspanin 1)
- SFN (stratifin)
- SPINT1 (serine peptidase inhibitor, Kunitz type 1)
- PRRG2 (proline rich and Gla domain 2)
- RPL8 (ribosomal protein L8)
- ZC3H12A (zinc finger CCCH-type containing 12A)
- ZNF165 (zinc finger protein 165)
- HNRNPF (heterogeneous nuclear ribonucleoprotein F)
- NHERF1 (NHERF family PDZ scaffold protein 1)
- B3GNT3 (UDP-GlcNAc:betaGal beta-1,3-N-acetylglucosaminyltransferase 3)
- ANXA2 (annexin A2)
- ITPR3 (inositol 1,4,5-trisphosphate receptor type 3)
- SLC25A5 (solute carrier family 25 member 5)
- ARHGEF19 (Rho guanine nucleotide exchange factor 19)
- GRB7 (growth factor receptor bound protein 7)
- CBLC (Cbl proto-oncogene C)
- CELSR1 (cadherin EGF LAG seven-pass G-type receptor 1)
- ESRP1 (epithelial splicing regulatory protein 1)
- TJP3 (tight junction protein 3)
- RHOV (ras homolog family member V)
- SLC2A1 (solute carrier family 2 member 1)
- OVOL1 (ovo like transcriptional repressor 1)
- TNS4 (tensin 4)
- GJB4 (gap junction protein beta 4)
- PRSS22 (serine protease 22)
- EVPL (envoplakin)
- KRTCAP3 (keratinocyte associated protein 3)
- SACK1B (scaffolding CK1 anchoring protein B)
- KLF5 (KLF transcription factor 5)
- SPINT2 (serine peptidase inhibitor, Kunitz type 2)
- CIB1 (calcium and integrin binding 1)
- ELF3 (E74 like ETS transcription factor 3)
- LARGE2 (LARGE xylosyl- and glucuronyltransferase 2)
- EPS8L1 (EPS8 signaling adaptor L1)
- TUBB4B (tubulin beta 4B class IVb)
- KRT8 (keratin 8)
- FGFBP1 (fibroblast growth factor binding protein 1)
- SACK1G (scaffolding CK1 anchoring protein G)
- CEACAM5 (CEA cell adhesion molecule 5)
- RAB25 (RAB25, member RAS oncogene family)
- EHD4 (EH domain containing 4)
- ZBED2 (zinc finger BED-type containing 2)
- EIF6 (eukaryotic translation initiation factor 6)
- LLGL2 (LLGL scribble cell polarity complex component 2)
- EPS8L2 (EPS8 signaling adaptor L2)
- RASSF7 (Ras association domain family member 7)
- ARHGEF5 (Rho guanine nucleotide exchange factor 5)
- LSR (lipolysis stimulated lipoprotein receptor)
- CDH1 (cadherin 1)
- AP1M2 (adaptor related protein complex 1 subunit mu 2)
- SERPINB5 (serpin family B member 5)
- AREG (amphiregulin)
- CLDN4 (claudin 4)
- PPP1R13L (protein phosphatase 1 regulatory subunit 13 like)
- ELMO3 (engulfment and cell motility 3)
- VAMP8 (vesicle associated membrane protein 8)
- ST14 (ST14 transmembrane serine protease matriptase)
- CHMP4C (charged multivesicular body protein 4C)
- SLC35F2 (solute carrier family 35 member F2)
- HDAC1 (histone deacetylase 1)
- EZR (ezrin)
- CASP7 (caspase 7)
- PRSS16 (serine protease 16)
- GJB3 (gap junction protein beta 3)
- C3orf52 (chromosome 3 open reading frame 52)
- CDCP1 (CUB domain containing protein 1)
- CRB3 (crumbs cell polarity complex component 3)
- KDF1 (keratinocyte differentiation factor 1)
- SCNN1A (sodium channel epithelial 1 subunit alpha)
- C19orf33 (chromosome 19 open reading frame 33)
